GO term: astrocyte end-foot
Species: Gallus gallus
Database: Gene Ontology annotations
Description: Terminal process of astrocyte abutting non-neuronal surfaces in the brain.
Identifier: GO:0097450
Synonyms: astrocyte endfoot
Parent terms: is a astrocyte projection
Child terms with annotated genes: glial limiting end-foot (1)
Aspect: cellular component
Evidence codes: IEA electronic annotation

Genes annotated directly (3):
- GFAP (glial fibrillary acidic protein): located in, IEA
- HEPACAM (hepatic and glial cell adhesion molecule): located in, IEA
- MLC1 (megalencephalic leukoencephalopathy with subcortical cysts 1): located in, IEA

Further genes annotated to more specific terms (1):
- ADGRG1 (adhesion G protein-coupled receptor G1)
